# protein O-linked glycosylation via xylose

Organism: Bos taurus
Source: Gene Ontology annotations
Aspect: biological process
Evidence codes: IEA electronic annotation; ISS sequence or structural similarity

A glycoprotein biosynthetic process starting with the covalent linkage of a xylose via a beta-glycosidic bond to the oxygen atom of a serine or a threonine side chain in a protein, which can be further elongated with the sequential addition of sugar units resulting in the formation of a protein O-linked glycan.

Genes annotated directly (1):
- POGLUT1 (protein O-glucosyltransferase 1): involved in, ISS; IEA

Further genes annotated to more specific terms (38):
- UGDH (UDP-glucose 6-dehydrogenase)
- HS2ST1 (heparan sulfate 2-O-sulfotransferase 1)
- CHST13 (carbohydrate sulfotransferase 13)
- CHST11 (carbohydrate sulfotransferase 11)
- B3GALT6 (beta-1,3-galactosyltransferase 6)
- NDST2 (N-deacetylase and N-sulfotransferase 2)
- CHPF (chondroitin polymerizing factor)
- EXT2 (exostosin glycosyltransferase 2)
- XYLT1 (xylosyltransferase 1)
- HS3ST1 (heparan sulfate-glucosamine 3-sulfotransferase 1)
- B3GAT1 (beta-1,3-glucuronyltransferase 1)
- PXYLP1 (2-phosphoxylose phosphatase 1)
- DSE (dermatan sulfate epimerase)
- NDST4 (N-deacetylase and N-sulfotransferase 4)
- CSGALNACT1 (chondroitin sulfate N-acetylgalactosaminyltransferase 1)
- HS6ST3 (heparan sulfate 6-O-sulfotransferase 3)
- HS3ST4 (heparan sulfate-glucosamine 3-sulfotransferase 4)
- CHST3 (carbohydrate sulfotransferase 3)
- EXTL3 (exostosin like glycosyltransferase 3)
- CHPF2 (chondroitin polymerizing factor 2)
- NDST1 (N-deacetylase and N-sulfotransferase 1)
- CHST7 (carbohydrate sulfotransferase 7)
- NDST3 (N-deacetylase and N-sulfotransferase 3)
- ANGPT1 (angiopoietin 1)
- SLC10A7 (solute carrier family 10 member 7)
- CHSY3 (chondroitin sulfate synthase 3)
- GLCE (glucuronic acid epimerase)
- EXT1 (exostosin glycosyltransferase 1)
- CSGALNACT2 (chondroitin sulfate N-acetylgalactosaminyltransferase 2)
- B3GAT3 (beta-1,3-glucuronyltransferase 3)
- UST (uronyl 2-sulfotransferase)
- EXTL1 (exostosin like glycosyltransferase 1)
- CHST12 (carbohydrate sulfotransferase 12)
- HS3ST3A1 (heparan sulfate-glucosamine 3-sulfotransferase 3A1)
- XYLT2 (xylosyltransferase 2)
- HS3ST3B1 (heparan sulfate-glucosamine 3-sulfotransferase 3B1)
- CHSY1 (chondroitin sulfate synthase 1)
- SLC35D1 (solute carrier family 35 member D1)

Identifier: GO:0180064
Parent terms: is a protein O-linked glycosylation
Child terms with annotated genes: heparan sulfate proteoglycan biosynthetic process (21); heparin proteoglycan biosynthetic process (7); chondroitin sulfate proteoglycan biosynthetic process (18); dermatan sulfate proteoglycan biosynthetic process (3)
